Organism: Caenorhabditis elegans
Source: Alliance of Genome Resources disease annotations
Evidence codes: IEA electronic annotation

Associated genes (1):
- nlr-1 (Neurexin like receptor 1): implicated via orthology, IEA based on CNTNAP2 (Hsa), Cntnap2 (Mmu)

Disease: cortical dysplasia-focal epilepsy syndrome
A brain disease that is characterized by cortical dysplasia, focal epilepsy, macrocephaly, and diminished deep-tendon reflexes that has material basis in autosomal recessive inheritance of homozygous or compound heterozygous mutation in the contactin associated protein like 2 (CNTNAP2) gene on chromosome 7q35-q36.
Identifier: DOID:0090130
Synonyms: CDFES; CDFE syndrome; PITT-HOPKINS-LIKE SYNDROME 1
Parent terms: is a autosomal recessive disease; is a Pitt-Hopkins syndrome
